regulation of fat cell differentiation
Homo sapiens, Harmonizome dataset GO Biological Process Annotations 2025

Any process that modulates the frequency, rate or extent of adipocyte differentiation. (Gene Ontology, GO_0045598)

Link: http://amigo.geneontology.org/amigo/term/GO:0045598
Set type: biological process
Association: gene-biological process associations from curated gene annotations
Measurement: association by literature curation

Genes (76):
- LRP3 (LDL receptor related protein 3)
- FOXO1 (forkhead box O1)
- ALOX5 (arachidonate 5-lipoxygenase)
- MEDAG (mesenteric estrogen dependent adipogenesis)
- ASXL2 (ASXL transcriptional regulator 2)
- PPARG (peroxisome proliferator activated receptor gamma)
- SULT1E1 (sulfotransferase family 1E member 1)
- CMKLR1 (chemerin chemokine-like receptor 1)
- CHEK2 (checkpoint kinase 2)
- ZFP36 (ZFP36 zinc finger CCCH-type)
- ZBTB16 (zinc finger and BTB domain containing 16)
- SYAP1 (synapse associated protein 1)
- CEBPB (CCAAT enhancer binding protein beta)
- ANKRD26 (ankyrin repeat domain 26)
- BMP2 (bone morphogenetic protein 2)
- TRIB2 (tribbles pseudokinase 2)
- XBP1 (X-box binding protein 1)
- TRPM4 (transient receptor potential cation channel subfamily M member 4)
- SFRP2 (secreted frizzled related protein 2)
- TRIO (trio Rho guanine nucleotide exchange factor)
- RUNX1T1 (RUNX1 partner transcriptional co-repressor 1)
- RARRES2 (retinoic acid receptor responder 2)
- ZC3H12A (zinc finger CCCH-type containing 12A)
- TGFB1 (transforming growth factor beta 1)
- IL6 (interleukin 6)
- WNT5A (Wnt family member 5A)
- FRZB (frizzled related protein)
- ID2 (inhibitor of DNA binding 2)
- GDF3 (growth differentiation factor 3)
- ASXL1 (ASXL transcriptional regulator 1)
- TNF (tumor necrosis factor)
- GPS2 (G protein pathway suppressor 2)
- ZNF385A (zinc finger protein 385A)
- SMAD3 (SMAD family member 3)
- SIRT1 (sirtuin 1)
- ADIPOQ (adiponectin, C1Q and collagen domain containing)
- CCDC85B (coiled-coil domain containing 85B)
- ZFP36L2 (ZFP36 like 2 zinc finger CCCH-type)
- ZFP36L1 (ZFP36 like 1 zinc finger CCCH-type)
- TMEM64 (transmembrane protein 64)
- LEP (leptin)
- YAP1 (Yes1 associated transcriptional regulator)
- SIRT2 (sirtuin 2)
- PPARD (peroxisome proliferator activated receptor delta)
- AAMDC (adipogenesis associated Mth938 domain containing)
- SFRP1 (secreted frizzled related protein 1)
- ADIG (adipogenin)
- NOCT (nocturnin)
- LRP5 (LDL receptor related protein 5)
- WNT10B (Wnt family member 10B)
- SIRT6 (sirtuin 6)
- RORA (RAR related orphan receptor A)
- CREBL2 (cAMP responsive element binding protein like 2)
- FERMT2 (FERM domain containing kindlin 2)
- E2F1 (E2F transcription factor 1)
- ENPP1 (ectonucleotide pyrophosphatase/phosphodiesterase 1)
- BMAL1 (basic helix-loop-helix ARNT like 1)
- CARM1 (coactivator associated arginine methyltransferase 1)
- TAF8 (TATA-box binding protein associated factor 8)
- PTGR3 (prostaglandin reductase 3)
- LPL (lipoprotein lipase)
- LMO3 (LIM domain only 3)
- FTO (FTO alpha-ketoglutarate dependent dioxygenase)
- NR1D1 (nuclear receptor subfamily 1 group D member 1)
- CREB1 (cAMP responsive element binding protein 1)
- RORC (RAR related orphan receptor C)
- BBS12 (Bardet-Biedl syndrome 12)
- GPER1 (G protein-coupled estrogen receptor 1)
- TRIB3 (tribbles pseudokinase 3)
- PTPRQ (protein tyrosine phosphatase receptor type Q)
- WWTR1 (WW domain containing transcription regulator 1)
- AKT1 (AKT serine/threonine kinase 1)
- ADIRF (adipogenesis regulatory factor)
- GNB3 (G protein subunit beta 3)
- WDFY2 (WD repeat and FYVE domain containing 2)
- WNT1 (Wnt family member 1)
